Organism: Homo sapiens
Source: DSigDB
Evidence: text mining of abstracts

Genes named with it (3):
- DDR2 (discoidin domain receptor tyrosine kinase 2): PMID 22306241, 23375937, 20200338, 21530250, 22945770, 24379907
- PDE4A (phosphodiesterase 4A): PMID 21530250, 22945770, 22945770, 20124930, 20124930, 21036126
- TLR4 (toll like receptor 4): PMID 22776604, 22776604, 22975447, 24121451, 24121451, 24412802

Compound: ibudilast
